Organism: Homo sapiens
Source: Enrichr library Rummagene signatures
Set type: gene sets mined from supplementary tables of open-access papers
Resource: https://rummagene.com/

Labelled up (957):
ISOC1, USP47, TAF10, ACVR1, MCRIP1, BAG2, ECE1, SDC4, COG5, SLC27A4, TRMT10C, SLC41A3, KPNA4, APPL2, KRT8, STMN1, CMPK1, GCN1, IFRD1, RPL10A, RANBP10, TAGLN2, MT2A, SERPIND1, PGAM1,
CDCP1, S100A7A, ROR1, IKBKG, ELL2, RAB43, GPR158, ZC3H8, TGS1, GALNT5, CORO1A, SPG7, TEX30, KRT18, TECPR1, ISY1, HOMER3, ATL2, OR5AC1, RPL7, SELENOF, CTSS, PGAM5, EHD1, C3,
PCNT, FLNC, CDK1, VPS13C, GFM2, GNAS, P4HB, ABTB2, NFE2, PSMD3, NET1, EPS8L2, PHYHD1, ELMO2, MT1X, KPNB1, TTC4, KBTBD4, SMYD3, RPLP0, CYP51A1, PRSS23, CAPZB, FKBPL, MYL12B,
ASPH, SMURF2, SMARCB1, TGFBI, SELENOK, MOCS2, NRGN, MFN2, KAT2B, TFRC, RPLP0P6, IGFBP5, EEF1A1P5, HGF, FAR1, ADAMTS1, GFPT1, VPS16, DKK1, PMVK, MAP2K3, PLAT, ITIH2, COPS3, PRXL2C,
DXO, SMAD3, OTUD7B, AK4P3, ST3GAL5, SNX12, ZNF516, LETM1, DPM1, ISYNA1, SYNE3, GC, LTA4H, COL1A1, DSG1, TIMM21, IDH3B, MMS19, CDC42SE1, ATP7B, ZWILCH, LPCAT1, ZMAT2, IGBP1C, LTF,
SUOX, NFATC2, ATL3, RAP1A, MED23, CZIB, IDH3G, GEMIN4, RIC8A, PRH2, NSD1, PLS1, PLS3, MST1R, KRT13, CCN2, PLCH1, CCNDBP1, CFAP100, PGAM4, MTRR, GEMIN8, RPS16, RIMOC1, DAP3,
GPAT3, PSMA7, EXOC8, HYI, ACTN1, PARP8, MRPL44, UBIAD1, SERPINE1, CHKA, XAB2, HOXB4, PIK3CB, RAB5IF, CDK5, TACSTD2, KRT14, TBK1, CAND1, KPNA3, RNF146, HSP90AB3P, CNN3, CCT6A, MINDY3,
LDLRAP1, PUS7L, ATG2B, DMKN, SPDL1, LYZ, EHD2, IPO7, CA8, JUND, CASKIN2, HIP1, TRIM2, MS4A14, MAPK3, TSPYL6, CDK20, ZCCHC4, SUGT1, ZBTB10, DTWD1, HARS1, CARNMT1, ENO2, BLVRA,
EIF4EBP1, CCDC97, MMP14, CLSTN1, TMEM259, KRT6C, CNIH4, CCT3, PRDX1, NISCH, RIOK3, SLC4A2, FERMT1, ABT1, FSCN1, FANCI, CTTNBP2, SYAP1, S100A8, SGK3, TTI1, DCUN1D1, FLOT1, MYBL1, SERPINH1,
PIEZO1, ECHS1, PSMC5, NIPSNAP2, AKR1C1, PROSER2, DNAJB14, RALB, SWAP70, AKR1B1, DPYSL5, PCLAF, UCHL5, AMPD2, AP4B1, RAB33B, HEATR3, UBE2E2, NCKAP1, FGB, KRT10, HNMT, GANAB, ZBTB7A, HMGB2,
PRB2, AKR1C2, PSMC6, EIF4A1, HEATR1, PPP4C, SNURF, LRRC1, C4B, RPS5, FGA, FARSA, TPI1, TMBIM6, AHSG, TMX3, EIF4EBP2, FAF2, CHMP5, CCDC93, UBAP2L, COG3, IL17RA, BCAT1, COL6A1,
DCTPP1, RANGAP1, PGRMC1, SCAMP2, ADGRF5, PKN1, CUL1, CCDC117, MTMR12, RAD51AP1, NIBAN3, CCT5, ATAD3B, PGK2, FN1, CSDE1, BRCC3, SNX6, DHFR2, MTMR14, EXT2, GCLM, CLPB, POMT1, S100A7P3,
AKT1, MGAT5, TTLL12, ATAD3C, ACTN4, CSTA, MAD1L1, CEP192, CSE1L, RRM2, DNAJC3, CDR2, SLC38A1, GET4, KNG1, COL2A1, HOOK2, KPNA1, VPS37B, PSMD10, VPS35, CNTROB, PEX19, WDR62, STK32C,
C1GALT1, ESAM, XPO7, CRK, S100A4, ADGRG6, HARS2, TNPO1, CIAO2B, OR11A1, GATD1, MGLL, LAMB3, PLCD3, MAFF, MMP1, PGM3, MRPL14, HMGN2, DDRGK1, PPIC, CDC42EP1, PNPLA6, NEXN, ENO1,
RPS17, ITGA6, RBKS, DR1, MELTF, CTNNBL1, CALR3, BNIP3L, RCE1, EDF1, IQGAP3, CDCA3, PRDX2, SARAF, RBM45, NIN, GIPC1, PRDX6, DSTN, DYNC2I1, AKR1A1, XRCC4, TRIP13, EXOC7, S100A7,
RPL9, SFXN1, SLC20A1, CTBP1, ZNF22, H3C13, MRPL4, QKI, CDC42EP3, STT3A, DAAM1, NELFB, PKIG, ARPC2, AJUBA, HSPA13, TTL, KANSL2, TGM3, RPS3, CTR9, BCL7A, PLEC, FHOD3, PRKACB,
COL9A1, APOB, IGF2, KRT9, MCFD2, PFN2, NAA35, PPP1R21, PIGA, DARS1, CBR3, PSMD11, CLEC3B, DDAH1, HMGN3, ERP44, AKAP12, GPATCH11, PRB1, PPP1R11, CIP2A, ASPM, BCCIP, CCT4, GOLPH3,
G6PD, MAPK14, PLAU, COL13A1, ATAD3A, CCN1, IQSEC1, BRD9, COPS7A, AIDA, NSMCE3, STUB1, PYGL, TWF1, OBSL1, ATP5MK, RPS9, AKR1C4, MTBP, ABLIM1, FGG, COPB1, DAAM2, ANXA3, ANXA1,
VIPR1, HBA2, SRI, HK2, TBXAS1, TF, CFL1, POLE, S100A11, BCAR3, KRT81, HSPD1, NCF2, ARFIP1, LGALS8, DGKD, BCL2L12, F13A1, TRIM16L, CALU, IPO4, ACP6, WASHC4, SPRYD7, FAM32A,
ADSL, CAP1, XXYLT1, FBXW11, UAP1, UBLCP1, RGS10, PRKACA, RHPN2, MED24, CAVIN2, TMEM101, CTBP2, RNGTT, NUDC, MLANA, LYN, MGAT4B, SCFD1, DSG2, SRA1, MKNK1, PLXNA2, TXNIP, CD82,
TGFA, MYO9B, LRTM3, TATDN1, CS, COG8, PPP1CA, PCOLCE, NAA15, ZNF503, HSP90AB1, CAMK2B, HSPA4L, PSMA1, PSMG1, RHOA, PZP, PRDX4, TOR4A, MED4, H3C14, HBD, ULBP1, POLR2I, PRB3,
HSP90AA1, VTN, ACSL5, KRT2, GDAP2, CHEK2, CDSN, TGM2, HAUS7, H3C15, AK4, GPT2, SENP6, VN1R5, FBXO44, RGL2, STXBP3, PPP1CC, TM4SF4, AIMP2, ZW10, RCN1, RPL22, FEM1A, KRT6A,
SUMF1, FOXA2, RHPN2P1, CASP6, METAP2, KRT19, HK1, NCAPG, LRPPRC, NDUFA8, GSDME, GSTP1, APOE, GGH, SNX5, A2M, MIF, KIF2B, STX7, UBE2I, CAVIN3, BBC3, COL12A1, ZCCHC3, CUL4A,
CCNT1, GALE, TNC, UBE3A, IGBP1, PSME1, KRT16, HELLS, CCT2, SYTL4, AIP, SQOR, CHST11, EPHA3, SEC14L2, LAMA4, A1BG, RCN3, ABCD4, SRP14, ASNS, ULBP2, PDE1C, NAPG, CFAP20,
UGP2, PCLO, CFAP91, C4B_2, MRPL1, ERP29, GRB2, NOG, CSNK2A1, FBLN1, URB1, SFXN3, FSTL1, KRAS, DRG1, NCOA4, RUVBL1, DCPS, ALG2, ULBP3, SKP1, TRMT10A, FLNB, ANXA2, PARVA,
PCGF2, EZR, GPS1, EFNB2, RAB6A, LCP1, CASP3, PLG, XPOT, LTBR, SLC30A9, JAK2, SEC16A, ACTR10, TIMP3, HBA1, PRPSAP1, TK1, FBP1, FHIP2A, SETSIP, ABHD15, CLEC16A, ZCCHC14, SP140L,
CBFB, VPS45, LTV1, ANXA6, POLR2C, EMC8, CDC45, NCAPG2, PIGK, CAVIN1, PPP1CB, CISD2, TEKT4, KNTC1, CNPY4, ARID4A, NRP1, BLMH, MIPEP, SYNCRIP, SCAND1, TLN2, MRPS22, NHP2, DNAJC9,
HRNR, ZBBX, ABCC2, BTF3, RPIA, SCRN3, RBIS, COPG1, PSMC3, TRIM16, ABCF3, PTEN, HBB, CSNK2B, KPRP, ARPC1A, CCK, CCT7, TSPYL1, MOCS3, KRT5, BLTP3A, PPP2R5E, TCP10L, MED20,
MAPRE3, ATP5PD, POR, ZNF532, GPX8, XRCC6, DNM1L, PRB4, PRH1, PRIM1, SLFN11, CLCC1, PLIN2, ARHGAP1, DNAJC17, EPDR1, PKP2, SMARCAL1, GNL3L, ITIH3, AKT3, RBPJ, UNC13D, PSMB2, CKMT1B,
CHD3, ZFAND1, GRK2, FBXW8, SRXN1, CUL5, SDCBP, XPO1, TALDO1, INTS8, RPP30, PARP12, AHCY, UBA52, CDA, ISY1-RAB43, CRYZL1, TBC1D22A, UBE4A, PSMC4, AXL, PODXL, BROX, RO60, CAV1,
MRPS28, RANBP6, F3, EPHB2, RAB6C, PA2G4, INTS11, CALD1, GPX1, CMBL, DHX35, DTYMK, KRT6B, CCDC124, ITPRIPL2, MYL12A, EIF4E, PTPRE, ZNHIT2, VPS33A, ITIH4, DNM2, TELO2, UPRT, PRC1,
VN1R17P, KDM2B, PPP2R5B, OTUD6B, EML5, PTPN11, SET, EEF1A1, MAPRE1, SELENOS, ZFYVE27, CTNNB1, DIMT1, LACTB2, ASB9, TSNAX, MAP4, TMCO4, DUT, MAPK1, LMO7, PFDN2, PDIA6, RILPL1, TWF2,
C4A, STIM2, RC3H2, LTBP1, SGMS2, PCF11, S100A16, MBD3, SNRPA1, CNDP2, SKI, AKR1C3, GRPEL1, SLC35F2, HMGB1, RFC3, LRRC8C, PXDN, FABP5, ASAP1, FBLIM1, POLR3C, NDUFAF2, TNPO2, TIGAR,
PSMC2, RENBP, TRAP1, S100A9, MAGOHB, HSP90AA4P, NSL1, PPFIBP1, LZTS2, WDSUB1, CDC37, TUBGCP2, ARHGAP24, ALB, TMPO, RINT1, STK38, GSTO1, STX4, TBC1D16, NUP85, XPO4, DNAJC7, ARMCX1, OAT,
HS6ST1, RBM5, HSPG2, KRT7, EIF2B3, SKA3, PYGB, RASA3, UBE3C, SAAL1, ABCA3, SUMO2, MTO1, CCT8, NRBF2, ATAD1, MRPS23, NARS1, DAP, LRSAM1, MAT1A, RPL7L1, B4GALT5, PDXP, STON2,
ANXA2P2, ALDH2, RB1CC1, THOP1, ENSA, GNA13, CDH11, SPINT2, AFP, SNAP29, PIKFYVE, FLNA, APOA1, DHFR, CKMT1A, RAB6D, UBXN2B, RPS29, TYMS, POLE2, CCNB1, NUB1, C8orf44-SGK3, CAPG, SLC34A3,
JRK, BZW2, KEAP1, NHERF2, PTX3, IQGAP1, RPS6KA4, ITIH1, SKIC3, IPO5, CRNKL1, F2, HNRNPU, TIMM44, OCIAD2, HIF1A, CYTH3, CSGALNACT2, EEF1B2, SERBP1, FABP5P3, BRAP, DHRS2, SP140, MBP,
TRAM1, PKM, SERPINC1, CSNK2A3, KRT17, EDIL3, EXOC5, COPS2, SARNP, PTK2, CENPV, SAR1A, TIMM10, FAM50A, RANBP1, HOOK3, PKD1, TNRC6A, TMX2, SLC39A11, UNC45A, F2RL1, APOD, COG6, NBDY,
TIPIN, RABGGTA, PRMT1, UBE2C, EEF1D, SLFN13, URB2

Gene set: PMC7668614-pone.0242384.s072.xlsx-S15-Lu-435-to-1oT-435 Up DN-Gene Symbol 1
Study: PMC7668614
